fentanyl pharmacodynamics pathway
Rattus norvegicus, Rat Genome Database Pathway Ontology annotations

The pathway of fentonyl-target interaction and of the biochemical or physiological responses to drug. The drug is a synthetic opioid analgesic acting as a strong inhibitor of mu receptors. Genetic variations can cause differences in the response of the organism to the drug.

Identifier: PW:0002036
Parent terms: is a fentanyl drug pathway
Evidence codes: ISO sequence orthology

Genes annotated directly: ISO from SMPDB (30):
Kcnip2, Chrnb2, Cacnb1, Chrna4, Scn10a, Atp1a3, Atp1b2, Drd1, Kcnd2, Atp1b1, Atp1b3, Grin3a, Atp1a1, Grin1, Oprm1, Cacna1a, Cacna2d2, Pcsk2, Slc6a3, Atp1a4, Fxyd2, Slc6a4, Grin2a, Slc6a2, Adra1a,
Atp1b4, Pomc, Atp1a2, Scn1b, Htr1a
